# mucolipidosis II alpha/beta

Organism: Xenopus tropicalis
Source: Alliance of Genome Resources disease annotations
Evidence codes: IEA electronic annotation

A mucolipidosis that is characterized by short stature, skeletal abnormalities, cardiomegaly, and developmental delay, caused by a defect in proper lysosomal enzyme phosphorylation and localization, which results in accumulation of lysosomal substrates, and that has material basis in homozygous or compound heterozygous mutation in the GNPTAB gene.

Associated genes (1):
- gnptab (N-acetylglucosamine-1-phosphate transferase subunits alpha and beta): implicated via orthology, IEA based on GNPTAB (Hsa), Gnptab (Mmu), gnptab (Dre)

Identifier: DOID:0080070
Synonyms: ICD; I-cell disease; I-cell diseases; inclusion-cell disease; mcolipidosis II alpha/beta; ML II
Parent terms: is a mucolipidosis; is a glycoproteinosis; is a Multiple Abnormalities
